# Human papillomavirus type 25 early protein (gene: E2)

Organism: Homo sapiens
Source: Enrichr library Virus-Host PPI P-HIPSTer 2020
Set type: human proteins that interact, or are predicted to interact, with a virus or viral protein
Resource: http://phipster.org/

Genes (54):
- ITGA4 (integrin subunit alpha 4)
- DAZ3 (deleted in azoospermia 3)
- YWHAZ (tyrosine 3-monooxygenase/tryptophan 5-monooxygenase activation protein zeta)
- LRRK2 (leucine rich repeat kinase 2)
- HNRNPR (heterogeneous nuclear ribonucleoprotein R)
- MDM2 (MDM2 proto-oncogene)
- YWHAE (tyrosine 3-monooxygenase/tryptophan 5-monooxygenase activation protein epsilon)
- BRDT (bromodomain testis associated)
- VARS1 (valyl-tRNA synthetase 1)
- HNRNPA0 (heterogeneous nuclear ribonucleoprotein A0)
- SRC (SRC proto-oncogene, non-receptor tyrosine kinase)
- YWHAQ (tyrosine 3-monooxygenase/tryptophan 5-monooxygenase activation protein theta)
- NUCLEOLIN (nucleolin multifunctional protein)
- YWHAG (tyrosine 3-monooxygenase/tryptophan 5-monooxygenase activation protein gamma)
- PFAS (phosphoribosylformylglycinamidine synthase)
- EGFR (epidermal growth factor receptor)
- DYNLL1 (dynein light chain LC8-type 1)
- BRCA1 (BRCA1 DNA repair associated)
- HSP90AA1 (heat shock protein 90 alpha family class A member 1)
- BAG3 (BAG cochaperone 3)
- GSK3B (glycogen synthase kinase 3 beta)
- ELAVL1 (ELAV like RNA binding protein 1)
- CDK2 (cyclin dependent kinase 2)
- ARHGEF4 (Rho guanine nucleotide exchange factor 4)
- YWHAB (tyrosine 3-monooxygenase/tryptophan 5-monooxygenase activation protein beta)
- VCAM1 (vascular cell adhesion molecule 1)
- STAT1 (signal transducer and activator of transcription 1)
- HNRNPA2B1 (heterogeneous nuclear ribonucleoprotein A2/B1)
- SUMO2 (small ubiquitin like modifier 2)
- CSNK2A1 (casein kinase 2 alpha 1)
- CD8A (CD8 subunit alpha)
- SRSF3 (serine and arginine rich splicing factor 3)
- YWHAH (tyrosine 3-monooxygenase/tryptophan 5-monooxygenase activation protein eta)
- RPL24 (ribosomal protein L24)
- TRIB3 (tribbles pseudokinase 3)
- DAZ2 (deleted in azoospermia 2)
- B2M (beta-2-microglobulin)
- GRB2 (growth factor receptor bound protein 2)
- FN1 (fibronectin 1)
- ATM (ATM serine/threonine kinase)
- ESR1 (estrogen receptor 1)
- SFN (stratifin)
- MSN (moesin)
- UBD (ubiquitin like modifier D)
- NDUFA9 (NADH:ubiquinone oxidoreductase subunit A9)
- NPM1 (nucleophosmin 1)
- STAT3 (signal transducer and activator of transcription 3)
- APP (amyloid beta precursor protein)
- CTNNB1 (catenin beta 1)
- RPL23 (ribosomal protein L23)
- HNRNPA3 (heterogeneous nuclear ribonucleoprotein A3)
- TTN (titin)
- TRIM28 (tripartite motif containing 28)
- TARS1 (threonyl-tRNA synthetase 1)
